Organism: Mus musculus
Source: CellMarker 2.0
Tissue: Small intestine
Condition: normal

Marker genes (92):
- 2200002D01Rik (RIKEN cDNA 2200002D01 gene): single-cell sequencing (PMID 29144463)
- Abcb1a (ATP-binding cassette, sub-family B member 1A): single-cell sequencing (PMID 29144463)
- Ace (angiotensin I converting enzyme): single-cell sequencing (PMID 29144463)
- Acsl5 (acyl-CoA synthetase long-chain family member 5): single-cell sequencing (PMID 29144463)
- Adh6a (alcohol dehydrogenase 6A (class V)): single-cell sequencing (PMID 29144463)
- Aldh1a1 (aldehyde dehydrogenase family 1, subfamily A1): single-cell sequencing (PMID 29144463)
- Aldob (aldolase B, fructose-bisphosphate): single-cell sequencing (PMID 29144463)
- Amn (amnionless): single-cell sequencing (PMID 29144463)
- Anpep (alanyl aminopeptidase, membrane): single-cell sequencing (PMID 29144463)
- Anxa2 (annexin A2): single-cell sequencing (PMID 29144463)
- Aoc1 (amine oxidase, copper-containing 1): single-cell sequencing (PMID 29144463)
- Apoa4 (apolipoprotein A-IV): single-cell sequencing (PMID 29144463)
- Apoc3 (apolipoprotein C-III): single-cell sequencing (PMID 29144463)
- Arf6 (ARF GTPase 6): single-cell sequencing (PMID 29144463)
- Aspa (aspartoacylase): single-cell sequencing (PMID 29144463)
- Ceacam20 (CEA cell adhesion molecule 20): single-cell sequencing (PMID 29144463)
- Ckb (creatine kinase, brain): single-cell sequencing (PMID 29144463)
- Ckmt1 (creatine kinase, mitochondrial 1, ubiquitous): single-cell sequencing (PMID 29144463)
- Clec2h (C-type lectin domain family 2, member h): single-cell sequencing (PMID 29144463)
- Cndp2 (CNDP dipeptidase 2): single-cell sequencing (PMID 29144463)
- Cox7a1 (cytochrome c oxidase subunit 7A1): single-cell sequencing (PMID 29144463)
- Creb3l3 (cAMP responsive element binding protein 3-like 3): single-cell sequencing (PMID 29144463)
- Crip1 (cysteine-rich protein 1): single-cell sequencing (PMID 29144463)
- Cubn (cubilin): single-cell sequencing (PMID 29144463)
- Cyb5b (cytochrome b5 type B): single-cell sequencing (PMID 29144463)
- Cyb5r3 (cytochrome b5 reductase 3): single-cell sequencing (PMID 29144463)
- Cyp2c65 (cytochrome P450, family 2, subfamily c, polypeptide 65): single-cell sequencing (PMID 29144463)
- Cyp2c66 (cytochrome P450, family 2, subfamily c, polypeptide 66): single-cell sequencing (PMID 29144463)
- Cyp2d26 (cytochrome P450, family 2, subfamily d, polypeptide 26): single-cell sequencing (PMID 29144463)
- Cyp3a13 (cytochrome P450, family 3, subfamily a, polypeptide 13): single-cell sequencing (PMID 29144463)
- Cyp3a25 (cytochrome P450, family 3, subfamily a, polypeptide 25): single-cell sequencing (PMID 29144463)
- Dhcr24 (24-dehydrocholesterol reductase): single-cell sequencing (PMID 29144463)
- Dhrs1 (dehydrogenase/reductase 1): single-cell sequencing (PMID 29144463)
- Dpep1 (dipeptidase 1): single-cell sequencing (PMID 29144463)
- Enpep (glutamyl aminopeptidase): single-cell sequencing (PMID 29144463)
- Ephx2 (epoxide hydrolase 2, cytoplasmic): single-cell sequencing (PMID 29144463)
- Fabp1 (fatty acid binding protein 1, liver): single-cell sequencing (PMID 29144463)
- Fabp6 (fatty acid binding protein 6): single-cell sequencing (PMID 29144463)
- Fam151a (family with sequence simliarity 151, member A): single-cell sequencing (PMID 29144463)
- Fgf15 (fibroblast growth factor 15): single-cell sequencing (PMID 29144463)
- Gda (guanine deaminase): single-cell sequencing (PMID 29144463)
- Gpd1 (glycerol-3-phosphate dehydrogenase 1 (soluble)): single-cell sequencing (PMID 29144463)
- Gsta1 (glutathione S-transferase, alpha 1 (Ya)): single-cell sequencing (PMID 29144463)
- Gsta4 (glutathione S-transferase, alpha 4): single-cell sequencing (PMID 29144463)
- Gstm3 (glutathione S-transferase, mu 3): single-cell sequencing (PMID 29144463)
- Gstm6 (glutathione S-transferase, mu 6): single-cell sequencing (PMID 29144463)
- H2-Q2 (histocompatibility 2, Q region locus 2): single-cell sequencing (PMID 29144463)
- Hsd17b6 (hydroxysteroid (17-beta) dehydrogenase 6): single-cell sequencing (PMID 29144463)
- Khk (ketohexokinase): single-cell sequencing (PMID 29144463)
- Krt20 (keratin 20): single-cell sequencing (PMID 29144463)
- Lct (lactase): single-cell sequencing (PMID 29144463)
- Lpgat1 (lysophosphatidylglycerol acyltransferase 1): single-cell sequencing (PMID 29144463)
- Maf (MAF bZIP transcription factor): single-cell sequencing (PMID 29144463)
- Mep1a (meprin 1 alpha): single-cell sequencing (PMID 29144463)
- Mme (membrane metallo endopeptidase): single-cell sequencing (PMID 29144463)
- Ms4a10 (membrane-spanning 4-domains, subfamily A, member 10): single-cell sequencing (PMID 29144463)
- Mttp (microsomal triglyceride transfer protein): single-cell sequencing (PMID 29144463)
- Muc17 (mucin 17, cell surface associated): single-cell sequencing (PMID 29144463)
- Myh14 (myosin, heavy polypeptide 14): single-cell sequencing (PMID 29144463)
- Myo15b (myosin XVB): single-cell sequencing (PMID 29144463)
- Naaladl1 (N-acetylated alpha-linked acidic dipeptidase-like 1): single-cell sequencing (PMID 29144463)
- Neu1 (neuraminidase 1): single-cell sequencing (PMID 29144463)
- Nostrin (nitric oxide synthase trafficker): single-cell sequencing (PMID 29144463)
- Nudt4 (nudix hydrolase 4): single-cell sequencing (PMID 29144463)
- Ocm (oncomodulin): single-cell sequencing (PMID 29144463)
- Phgr1 (proline/histidine/glycine-rich 1): single-cell sequencing (PMID 29144463)
- Plb1 (phospholipase B1): single-cell sequencing (PMID 29144463)
- Plec (plectin): single-cell sequencing (PMID 29144463)
- Plpp1 (phospholipid phosphatase 1): reported as Ppap2a; single-cell sequencing (PMID 29144463)
- Pmp22 (peripheral myelin protein 22): single-cell sequencing (PMID 29144463)
- Prap1 (proline-rich acidic protein 1): single-cell sequencing (PMID 29144463)
- Prss30 (serine protease 30): single-cell sequencing (PMID 29144463)
- Rbp2 (retinol binding protein 2, cellular): single-cell sequencing (PMID 29144463)
- Rdh7 (retinol dehydrogenase 7): single-cell sequencing (PMID 29144463)
- Reg3a (regenerating islet-derived 3 alpha): single-cell sequencing (PMID 29144463)
- Retsat (retinol saturase (all trans retinol 13,14 reductase)): single-cell sequencing (PMID 29144463)
- Scp2 (sterol carrier protein 2, liver): single-cell sequencing (PMID 29144463)
- Slc13a1 (solute carrier family 13 (sodium/sulfate symporters), member 1): single-cell sequencing (PMID 29144463)
- Slc2a2 (solute carrier family 2 (facilitated glucose transporter), member 2): single-cell sequencing (PMID 29144463)
- Slc34a2 (solute carrier family 34 (sodium phosphate), member 2): single-cell sequencing (PMID 29144463)
- Slc51a (solute carrier family 51, alpha subunit): single-cell sequencing (PMID 29144463)
- Slc51b (solute carrier family 51, beta subunit): single-cell sequencing (PMID 29144463)
- Slc5a1 (solute carrier family 5 (sodium/glucose cotransporter), member 1): single-cell sequencing (PMID 29144463)
- Slc7a9 (solute carrier family 7 (cationic amino acid transporter, y+ system), member 9): single-cell sequencing (PMID 29144463)
- Sult1b1 (sulfotransferase family 1B, member 1): single-cell sequencing (PMID 29144463)
- Tmigd1 (transmembrane and immunoglobulin domain containing 1): single-cell sequencing (PMID 29144463)
- Treh (trehalase (brush-border membrane glycoprotein)): single-cell sequencing (PMID 29144463)
- Ugdh (UDP-glucose dehydrogenase): single-cell sequencing (PMID 29144463)
- Vnn1 (vanin 1): single-cell sequencing (PMID 29144463)
- Xdh (xanthine dehydrogenase): single-cell sequencing (PMID 29144463)
- Xpnpep1 (X-prolyl aminopeptidase (aminopeptidase P) 1, soluble): single-cell sequencing (PMID 29144463)
- Xpnpep2 (X-prolyl aminopeptidase (aminopeptidase P) 2, membrane-bound): single-cell sequencing (PMID 29144463)

Cell type: Enterocyte, Small intestine
Cell Ontology: CL:0000584
Papers: A single-cell survey of the small intestinal epithelium. Nature 2017 (PMID 29144463)
